Organism: Danio rerio
Source: ZFIN single-gene phenotypes, by affected structure or process
Aspect: zebrafish anatomy

Genes whose perturbation gives this phenotype (1):
- unm_m1187: (mislocalised) unm_m1187<m1187/m1187> ZDB-PUB-100210-1

Phenotype: thyroid hormone secreting cell
Identifier: ZFA:0009210
Synonyms: thyroid hormone secreting cells
Parent terms: is a endocrine cell
